Gene set: HP_ABNORMAL_CIRCULATING_FATTY_ACID_CONCENTRATION
Species: Homo sapiens
Database: MSigDB 2026.2.Hs, Human Phenotype Ontology
Description: Abnormal circulating fatty acid concentration. Any deviation from the normal concentration of fatty acid in the blood circulation. []
Exact source: HP:0004359

Members (87):
- HNF4A (hepatocyte nuclear factor 4 alpha)
- DOLK (dolichol kinase)
- SCP2 (sterol carrier protein 2)
- PEX13 (peroxisomal biogenesis factor 13)
- UCP2 (uncoupling protein 2)
- PHYH (phytanoyl-CoA 2-hydroxylase)
- AKT2 (AKT serine/threonine kinase 2)
- IVD (isovaleryl-CoA dehydrogenase)
- ACADS (acyl-CoA dehydrogenase short chain)
- KCNJ11 (potassium inwardly rectifying channel subfamily J member 11)
- PEX14 (peroxisomal biogenesis factor 14)
- PEX19 (peroxisomal biogenesis factor 19)
- NDUFA2 (NADH:ubiquinone oxidoreductase subunit A2)
- PEX12 (peroxisomal biogenesis factor 12)
- HSD17B4 (hydroxysteroid 17-beta dehydrogenase 4)
- HMGCS2 (3-hydroxy-3-methylglutaryl-CoA synthase 2)
- ACADM (acyl-CoA dehydrogenase medium chain)
- EHHADH (enoyl-CoA hydratase and 3-hydroxyacyl CoA dehydrogenase)
- SLC22A5 (solute carrier family 22 member 5)
- PEX7 (peroxisomal biogenesis factor 7)
- LAMB1 (laminin subunit beta 1)
- PEX26 (peroxisomal biogenesis factor 26)
- TBXAS1 (thromboxane A synthase 1)
- ATAD1 (ATPase family AAA domain containing 1)
- ELFN1 (extracellular leucine rich repeat and fibronectin type III domain containing 1)
- SLC25A20 (solute carrier family 25 member 20)
- PEX16 (peroxisomal biogenesis factor 16)
- BCAP31 (B cell receptor associated protein 31)
- HMGCL (3-hydroxy-3-methylglutaryl-CoA lyase)
- LYRM7 (LYR motif containing 7)
- FDXR (ferredoxin reductase)
- HADHA (hydroxyacyl-CoA dehydrogenase trifunctional multienzyme complex subunit alpha)
- LTC4S (leukotriene C4 synthase)
- NADK2 (NAD kinase 2, mitochondrial)
- MMAB (metabolism of cobalamin associated B)
- KCNJ1 (potassium inwardly rectifying channel subfamily J member 1)
- GLYCTK (glycerate kinase)
- PEX10 (peroxisomal biogenesis factor 10)
- HNF1A (HNF1 homeobox A)
- HADH (hydroxyacyl-CoA dehydrogenase)
- LMNA (lamin A/C)
- LDB3 (LIM domain binding 3)
- GATM (glycine amidinotransferase)
- SLC12A1 (solute carrier family 12 member 1)
- PPFIA3 (PPFI scaffold protein A3)
- GCDH (glutaryl-CoA dehydrogenase)
- TRMU (tRNA mitochondrial 2-thiouridylase)
- NDUFAF6 (NADH:ubiquinone oxidoreductase complex assembly factor 6)
- MCCC1 (methylcrotonyl-CoA carboxylase subunit 1)
- PEX11B (peroxisomal biogenesis factor 11 beta)
- PEX2 (peroxisomal biogenesis factor 2)
- REPS1 (RALBP1 associated Eps domain containing 1)
- MMP1 (matrix metallopeptidase 1)
- SLC52A1 (solute carrier family 52 member 1)
- MMACHC (metabolism of cobalamin associated C)
- PEX1 (peroxisomal biogenesis factor 1)
- MCCC2 (methylcrotonyl-CoA carboxylase subunit 2)
- MCEE (methylmalonyl-CoA epimerase)
- MT-TE (mitochondrially encoded tRNA glutamic acid)
- AMACR (alpha-methylacyl-CoA racemase)
- LMBRD1 (LMBR1 domain containing 1)
- SLC34A1 (solute carrier family 34 member 1)
- ABCD4 (ATP binding cassette subfamily D member 4)
- COX16 (cytochrome c oxidase assembly factor COX16)
- MBTPS1 (membrane bound transcription factor peptidase, site 1)
- CPT2 (carnitine palmitoyltransferase 2)
- COL7A1 (collagen type VII alpha 1 chain)
- SCO1 (synthesis of cytochrome C oxidase 1)
- PEX6 (peroxisomal biogenesis factor 6)
- CTNS (cystinosin, lysosomal cystine transporter)
- MLYCD (malonyl-CoA decarboxylase)
- ACAD9 (acyl-CoA dehydrogenase family member 9)
- ACAD8 (acyl-CoA dehydrogenase family member 8)
- PLA2G4A (phospholipase A2 group IVA)
- AP1S1 (adaptor related protein complex 1 subunit sigma 1)
- ACADSB (acyl-CoA dehydrogenase short/branched chain)
- ETHE1 (ETHE1 persulfide dioxygenase)
- ABCC8 (ATP binding cassette subfamily C member 8)
- DLD (dihydrolipoamide dehydrogenase)
- DNM1L (dynamin 1L)
- PGM2L1 (phosphoglucomutase 2 like 1)
- PEX5 (peroxisomal biogenesis factor 5)
- TANGO2 (transport and golgi organization 2 homolog)
- OBSCN (obscurin, cytoskeletal calmodulin and titin-interacting RhoGEF)
- ABCD1 (ATP binding cassette subfamily D member 1)
- ACADVL (acyl-CoA dehydrogenase very long chain)
- PEX3 (peroxisomal biogenesis factor 3)
